Organism: Mus musculus
Source: Mouse Genome Informatics, Mammalian Phenotype annotations of single-gene genotypes

Genes whose perturbation gives this phenotype (1):
- Tpcn2 (two pore segment channel 2): Tpcn2<em1Lwbch>/Tpcn2<em1Lwbch> PMID:36641477; Tpcn2<em1Lwbch>/Tpcn2<+> PMID:36641477

Further genes annotated to more specific terms (5):
- Stra6 (stimulated by retinoic acid gene 6)
- Kxd1 (KxDL motif containing 1)
- Pmel (premelanosome protein)
- Bace2 (beta-site APP-cleaving enzyme 2)
- Dct (dopachrome tautomerase)

Phenotype: abnormal retina melanocyte morphology
any structural anomaly of the cells that produce pigment in the retina
Identifier: MP:0010190
Synonyms: abnormal retinal melanocyte morphology
Parent terms: is a abnormal melanocyte morphology; is a abnormal retina pigmentation
Child terms with annotated genes: abnormal retina melanin granule morphology (5)
